regulation of TOR signaling (GO:0032006)
Danio rerio, FishEnrichr library GO Biological Process 2018

Set type: genes annotated to a Gene Ontology biological process

Genes (37):
akt1s1, depdc5, fbxo9, fbxw7, grk5l, ift172, ift57, ift81, lamtor2, lamtor3, lamtor4, lepa, lepb, mtor, naa35, nim1ka, nprl2, nprl3, prex1, prex2, prkaa1, rraga, rragca, rragcb, rragd,
sh3bp4a, si:ch211-22d5, sik1, sik2a, sik2b, slc38a9, smcr8b, tbc1d7, tnfaip8l1, tsc1a, tsc1b, tsc2
